Organism: Homo sapiens
Source: miEAA, miRTarBase mature

microRNAs (18):
- hsa-miR-6749-3p
- hsa-miR-4418
- hsa-miR-6807-3p
- hsa-miR-6887-3p
- hsa-miR-5196-3p
- hsa-miR-4286
- hsa-miR-622
- hsa-miR-509-3-5p
- hsa-miR-4469
- hsa-miR-136-3p
- hsa-miR-1470
- hsa-miR-4264
- hsa-miR-509-5p
- hsa-miR-4793-5p
- hsa-miR-5193
- hsa-miR-217-5p
- hsa-miR-4667-3p
- hsa-miR-4313

microRNA set: PHF1
